Organism: Homo sapiens
Source: Gene Ontology annotations
Aspect: biological process
Evidence codes: IDA direct assay; IEA electronic annotation; IGI genetic interaction; IMP mutant phenotype; ISS sequence or structural similarity; NAS non-traceable author statement

Genes annotated directly (10):
- AKT1 (AKT serine/threonine kinase 1): involved in, NAS PMID:23778976
- BMF (Bcl2 modifying factor): acts upstream of or within, IDA PMID:11546872
- DAPK2 (death associated protein kinase 2): involved in, IMP PMID:18957423
- IKBKG (inhibitor of nuclear factor kappa B kinase regulatory subunit gamma): involved in, ISS; IEA
- MAP3K7 (mitogen-activated protein kinase kinase kinase 7): involved in, ISS; IEA
- MTOR (mechanistic target of rapamycin kinase): involved in, NAS PMID:23778976
- PIK3CA (phosphatidylinositol-4,5-bisphosphate 3-kinase catalytic subunit alpha): involved in, NAS PMID:23778976
- SIK1 (salt inducible kinase 1): involved in, IEA
- STK11 (serine/threonine kinase 11): involved in, IMP PMID:19622832
- TSC2 (TSC complex subunit 2): involved in, IGI with UniProtKB:Q61037 PMID:23778976

GO term: anoikis
Apoptosis triggered by inadequate or inappropriate adherence to substrate e.g. after disruption of the interactions between normal epithelial cells and the extracellular matrix.
Identifier: GO:0043276
Synonyms: detachment induced cell death; suspension induced apoptosis
Parent terms: is a apoptotic process
